Organism: Bos taurus
Source: Gene Ontology annotations
Aspect: molecular function
Evidence codes: IBA biological aspect of ancestor; IDA direct assay; IEA electronic annotation; ISS sequence or structural similarity

Genes annotated directly (4):
- UBE2J1: enables, IBA; IEA
- AKTIP (AKT interacting protein): enables, IBA
- UBE2K: enables, IDA PMID:9265633; IEA; IBA
- UBE2U: enables, IBA

Genes annotated directly: enables, IEA; IBA (13):
BIRC6, UBE2C, UBE2E1, UBE2E3, UBE2L3, UBE2L6, UBE2O, UBE2Q2, UBE2QL1, UBE2R2, UBE2S, UBE2T, UBE2Z

Genes annotated directly: enables, IEA (27):
A0ABI0NJY2, A0ABI0NKS0, A0ABI0NPC8, A0ABI0NQ27, A0ABI0NQA7, A0ABI0NQX3, A0ABI0NRL8, A0ABI0NT54, A0ABI0NTA3, A0ABI0NTM1, A0ABI0NWT2, A0ABI0NX61, A0ABI0NXN0, A0ABI0NYK2, A0ABI0P0A9, A0ABI0P106, A0ABI0P295, A0ABI0P3D9, A0ABI0P4F8, A0ABI0P5Q2, A0ABI0P6T5, CDC34, UBE2A, UBE2D4, UBE2E2,
UBE2G1, UBE2Q1

Genes annotated directly: enables, IEA; ISS; IBA (9):
UBE2B, UBE2D1, UBE2D2, UBE2D3, UBE2G2, UBE2H, UBE2J2, UBE2N, UBE2W

GO term: ubiquitin conjugating enzyme activity
Isoenergetic transfer of ubiquitin from one protein to another via the reaction X-ubiquitin + Y = Y-ubiquitin + X, where both the X-ubiquitin and Y-ubiquitin linkages are thioester bonds between the C-terminal glycine of ubiquitin and a sulfhydryl side group of a cysteine residue.
Identifier: GO:0061631
Parent terms: is a ubiquitin-protein transferase activity; is a ubiquitin-like protein conjugating enzyme activity
